Organism: Caenorhabditis elegans
Source: WormEnrichr library Phenotype AutoRIF Predicted zscore
Set type: genes predicted for the term from their co-expression with genes already linked to it

Genes (199):
nrx-1, dop-2, nssp-58, nca-2, pde-1, K05F1.6, trk-1, unc-41, gcy-18, ZC443.4, xbx-9, shk-1, unc-36, K02F2.5, daf-37, kcnl-1, nlp-21, flp-19, madd-4, nlp-14, npr-18, ser-2, glr-5, osm-5, sra-12,
lgc-39, twk-17, dgk-5, mtd-1, F20D6.8, C02B8.3, unc-86, cpna-5, qui-1, snet-1, sol-1, sad-1, Y106G6G.2, ins-3, lgc-58, W03G11.4, cdka-1, snn-1, mpz-1, unc-10, T28D6.5, mec-9, flp-9, ida-1, apt-9,
oig-5, fmil-1, npr-16, gpr-158, C34B4.3, syd-1, tmem-132, lim-9, nlp-17, T27A10.2, mec-4, osm-10, nep-11, mfsd-6, acr-2, mec-10, acy-2, unc-14, znf-474, nlp-99, lev-10, ZK54.3, zig-2, unc-46, unc-104,
kcnl-3, nlp-50, glc-3, tyra-3, rgs-6, exp-2, rbf-1, npr-28, R02D5.6, B0222.1, F02C12.2, klp-13, tbc-16, srsy-2, twk-43, pll-1, lgc-57, unc-80, dop-3, F28E10.1, F09G8.5, cle-1, cab-1, npr-2, H11E01.3,
acr-12, slo-1, K09E4.4, pgal-1, unc-9, arcp-1, plc-1, gar-2, abts-3, pde-4, tag-180, ift-139, R13H7.2, scd-2, acy-1, rhgf-1, cha-1, flp-1, snt-4, frpr-9, pdf-1, lgc-4, glr-1, mec-18, jnk-1,
gsa-1, W05F2.7, dop-5, gbb-2, ins-30, F10E7.9, pitp-1, clh-2, tsp-7, dmsr-8, unc-2, mec-1, pghm-1, T06G6.3, lim-4, unc-79, ubc-17, irk-1, ZK265.7, gcy-32, unc-13, lge-1, sto-2, tbc-18, srw-10,
unc-77, lron-6, F44G4.7, W02C12.2, nhr-158, ilcr-1, mec-17, kvs-2, frm-8, egl-21, H10E21.5, slo-2, aex-3, F57C7.4, cah-2, lron-5, rga-6, bug-1, lgc-38, cest-19, C01C4.2, sipa-1, ptp-3, F32B5.7, npr-29,
Y73F8A.5, del-1, lgc-36, mec-3, sphr-1, ZC581.9, lron-14, frpr-2, lgc-56, che-12, C12D5.4, unc-25, unc-18, kin-1, mec-7, jip-1, C15C7.4, C26D10.6, unc-58, DH11.5, sbt-1, nhr-1, F54G2.1, cmk-1

Set: nervous system physiology variant
